Organism: Homo sapiens
Source: Enrichr library BioPlex 2017
Set type: proteins that physically interact with the named protein or belong to its complex
Resource: http://bioplex.hms.harvard.edu/

Genes (18):
PDCD10 TNFRSF1A ZNF331 STK25 ZNF223 TRAF3IP3 YPEL1 ZNF550 TRPT1 RAB29 PLP1 NHSL2 RGS2 PPP2CB PRDM14 PSMC5 SPINK2 LRRCC1

Gene list: FAM40A
